Organism: Homo sapiens
Source: Gene Ontology annotations
Aspect: biological process
Evidence codes: IMP mutant phenotype

Genes annotated directly (1):
- DBR1 (debranching RNA lariats 1): involved in, IMP PMID:37656279

GO term: RNA fragment catabolic process
The chemical reactions and pathways resulting in the breakdown of a fragment of RNA, such as excised introns or sequences removed from ribosomal RNA during processing.
Identifier: GO:0000292
Synonyms: RNA fragment breakdown; RNA fragment catabolism; RNA fragment degradation
Parent terms: is a RNA catabolic process
